Gene set: PMC2890409__F1
Species: Homo sapiens
Database: Harmonizome dataset PFOCR Pathway Figure Associations 2024
Description: Classification of Dengue Fever Patients Based on Gene Expression Data Using Support Vector Machines (Pathway Figure Optical Character Recognition, )
Study: PMC2890409
Link: https://pfocr.wikipathways.org/figures/PMC2890409__F1.html
Set type: pathway
Association: protein-pathway associations extracted from figures in published literature
Measurement: association by literature curation

Genes (7):
- IRF3 (interferon regulatory factor 3)
- IRF7 (interferon regulatory factor 7)
- TLR7 (toll like receptor 7)
- RIGI (RNA sensor RIG-I)
- TLR3 (toll like receptor 3)
- TLR9 (toll like receptor 9)
- MYD88 (MYD88 innate immune signal transduction adaptor)
